Organism: Homo sapiens
Source: Harmonizome dataset PFOCR Pathway Figure Associations 2023
Set type: pathway

Genes (9):
MAF, CDC20, APC, PTEN, SPARC, CDKN1A, NEK2, MCM3, CCNB1

Set: PMC2878851__F1
Protein Interaction Network Underpins Concordant Prognosis Among Heterogeneous Breast Cancer Signatures (Pathway Figure Optical Character Recognition, )
Study: PMC2878851
Link: https://pfocr.wikipathways.org/figures/PMC2878851__F1.html
